# endochondral bone morphogenesis

Organism: Homo sapiens
Source: Gene Ontology annotations
Aspect: biological process
Evidence codes: IEA electronic annotation; ISS sequence or structural similarity

The process in which bones are generated and organized as a result of the conversion of initial cartilaginous anlage into bone.

Genes annotated directly (3):
- BMPR1B (bone morphogenetic protein receptor type 1B): involved in, ISS
- BMPR2 (bone morphogenetic protein receptor type 2): involved in, ISS
- COL3A1 (collagen type III alpha 1 chain): involved in, IEA

Further genes annotated to more specific terms (23):
- PHOSPHO1 (phosphoethanolamine/phosphocholine phosphatase 1)
- TSKU (tsukushi, small leucine rich proteoglycan)
- INPPL1 (inositol polyphosphate phosphatase like 1)
- RARG (retinoic acid receptor gamma)
- MEF2C (myocyte enhancer factor 2C)
- SOX9 (SRY-box transcription factor 9)
- ATF2 (activating transcription factor 2)
- COL13A1 (collagen type XIII alpha 1 chain)
- SCX (scleraxis bHLH transcription factor)
- TMEM119 (transmembrane protein 119)
- CER1 (cerberus 1, DAN family BMP antagonist)
- FGFR3 (fibroblast growth factor receptor 3)
- NPR2 (natriuretic peptide receptor 2)
- TRPV4 (transient receptor potential cation channel subfamily V member 4)
- GHR (growth hormone receptor)
- MMP13 (matrix metallopeptidase 13)
- HOXA11 (homeobox A11)
- FOXC1 (forkhead box C1)
- DLX5 (distal-less homeobox 5)
- STC1 (stanniocalcin 1)
- NPPC (natriuretic peptide C)
- CTDSPL2 (CTD small phosphatase like 2)
- BMP4 (bone morphogenetic protein 4)

Identifier: GO:0060350
Parent terms: is a bone morphogenesis
Child terms with annotated genes: endochondral ossification (12); cartilage development involved in endochondral bone morphogenesis (12)
